# GO0030308 negative regulation of cell growth

Organism: Rattus norvegicus
Source: miEAA, miRWalk GO mature

microRNAs (16):
rno-miR-494-3p rno-miR-30c-5p rno-miR-221-3p rno-miR-127-3p rno-miR-208a-3p rno-miR-30a-5p rno-miR-146a-5p rno-miR-30b-5p rno-miR-16-5p rno-miR-15b-5p rno-miR-1-3p rno-miR-30d-5p rno-miR-30e-5p rno-miR-23b-3p rno-miR-222-3p rno-miR-29a-3p
